CERT1 (Homo sapiens): relations recorded in MSigDB transcription factor motif sets

CERT1 has its expression controlled by MTF1; OR5I1; STAT3; STAT5A; STAT5B; TCF3; YY1.